chordotonal organ of leg
Drosophila melanogaster, FlyBase phenotype annotations (phenotypic class, or the anatomical structure affected)

Chordotonal organ that is part of a leg.

Identifier: FBbt:00100292
Synonyms: Lco
Parent terms: is a adult chordotonal organ; part of leg
Child terms with annotated genes: femoral chordotonal organ (6)

Genes whose perturbation gives this phenotype (1):
- Cep97 (Centrosomal protein 97kDa): Cep97<Δ> (P-stage) PMID:32589908

Further genes annotated to more specific terms (6):
- ana1 (anastral spindle 1)
- DCTN1-p150 (Dynactin 1, p150 subunit)
- Rcd4 (Reduction in Cnn dots 4)
- unc-4 (unc-4)
- Gorab (Golgin, RAB6 interacting)
- ctp (cut up)
